Disease: acute stress disorder
Species: Drosophila melanogaster
Database: Alliance of Genome Resources disease annotations
Description: An anxiety disorder that has symptom flashbacks, has symptom bad dreams, has symptom frightening thoughts, has symptom avoidance or has symptom hyperarousal of PTSD occurring within one month of a traumatic experience as Acute Stress Disorder or ASD.
Identifier: DOID:6088
Synonyms: acute stress disorders; acute stress disorders, traumatic; acute stress reaction; traumatic stress disorder; traumatic stress disorders
Parent terms: is a anxiety disorder; is a Trauma and Stressor Related Disorders
Child terms with annotated genes: post-traumatic stress disorder (7)
Evidence codes: IEA electronic annotation

Associated genes (3):
- 5-HT2B (5-hydroxytryptamine (serotonin) receptor 2B): implicated via orthology, IEA based on Htr2a (Rno)
- Ace (Acetylcholine esterase): marker via orthology, IEA based on Ache (Rno)
- Trhn (Tryptophan hydroxylase neuronal): implicated via orthology, IEA based on Tph2 (Rno)

Further genes annotated to more specific terms (6):
Ank, AstC-R2, ERp60, Hsc70-3, Nmdar2, wfs1
